# TG(15:0/20:4(8Z,11Z,14Z,17Z)/20:3n6)

Organism: Homo sapiens
Source: Harmonizome dataset HMDB Metabolites of Enzymes
Set type: metabolite
Association: protein-metabolite associations by manual literature curation
Measurement: association by literature curation

Genes (34):
APOA1, APOA4, APOA5, APOB, APOC3, APOE, CD36, CEL, CES1, CETP, CPT1A, CPT1B, CPT2, DGAT1, DGAT2, LIPA, LIPC, LIPE, LIPF, LIPG, LPL, MGLL, MOGAT1, MOGAT2, MOGAT3,
MTTP, P4HB, PLB1, PNLIP, PNLIPRP1, PNLIPRP2, PNPLA3, PNPLA4, SLC27A1

Link: http://www.hmdb.ca/metabolites/HMDB43702
